Organism: Bos taurus
Source: Gene Ontology annotations
Aspect: molecular function
Evidence codes: IBA biological aspect of ancestor; IEA electronic annotation; ISS sequence or structural similarity

Genes annotated directly (6):
- MST1 (macrophage stimulating 1): enables, IEA; ISS; IBA
- RACK1: enables, ISS
- SHC4 (SHC adaptor protein 4): enables, IBA; IEA
- ANGPT4 (angiopoietin 4): enables, IEA; IBA
- ANGPT1 (angiopoietin 1): enables, IEA; IBA
- ALKAL2 (ALK and LTK ligand 2): enables, IEA; IBA

Genes annotated directly: enables, IEA (22):
ARTN GDNF DGKQ PITPNM3 DOCK4 ARHGEF16 PTPN1 PTPN14 ERBB2 PCNA PTPN2 NRTN GFRAL FIZ1 DAZAP2 ALKAL1 PSPN PIK3R2 LRP4 FNTA CADM4 SOCS5

Genes annotated directly: enables, IBA (6):
ANGPT2, PTPN11, CRK, SHC1, SHC2, SHC3

Further genes annotated to more specific terms (9):
- DOK2 (docking protein 2)
- FRS2 (fibroblast growth factor receptor substrate 2)
- GAB2 (GRB2 associated binding protein 2)
- GRB2 (growth factor receptor bound protein 2)
- IRS1 (insulin receptor substrate 1)
- IRS2 (insulin receptor substrate 2)
- PIK3R1 (phosphoinositide-3-kinase regulatory subunit 1)
- SH2B2 (SH2B adaptor protein 2)
- TRADD (TNFRSF1A associated via death domain)

GO term: receptor tyrosine kinase binding
Binding to a receptor that possesses protein tyrosine kinase activity.
Identifier: GO:0030971
Parent terms: is a signaling receptor binding; is a protein tyrosine kinase binding
Child terms with annotated genes: transmembrane receptor protein tyrosine kinase adaptor activity (9)
